# Germ cell, Embryo

Organism: Mus musculus
Source: CellMarker 2.0
Tissue: Embryo
Condition: normal

Marker genes (8):
- Fut4 (fucosyltransferase 4): reported as SSEA-1; experiment (PMID 16218822)
- Ddx4 (DEAD box helicase 4): reported as Mvh; experiment (PMID 27834666)
- Zp3 (zona pellucida glycoprotein 3): experiment (PMID 26740066)
- Morc1 (microrchidia 1): experiment (PMID 26740066)
- Sycp3 (synaptonemal complex protein 3): experiment (PMID 15236325)
- Hexb (hexosaminidase B): experiment (PMID 26740066)
- Pou5f1 (POU domain, class 5, transcription factor 1): reported as Oct4; experiment (PMID 15236325)
- Mcf2 (mcf.2 transforming sequence): experiment (PMID 26740066)

Cell Ontology: CL:0000586
Papers: Production of zebrafish germ-line chimeras from embryo cell cultures. Proceedings of the National Academy of Sciences of the United States of America 2001 (PMID 11226261) | Germ cells enter meiosis in a rostro-caudal wave during development of the mouse ovary. Molecular reproduction and development 2004 (PMID 15236325) | Immunomagnetic isolation of primordial germ cells and the establishment of embryonic germ cell lines in the mouse. Cloning 2005 (PMID 16218822) | Does mouse embryo primordial germ cell activation start before implantation as suggested by single-cell transcriptomics dynamics?. Molecular human reproduction 2016 (PMID 26740066) | Proliferation in culture of primordial germ cells derived from embryonic stem cell: induction by retinoic acid. Bioscience reports 2016 (PMID 27834666)
